# Global brain atrophy

Organism: Homo sapiens
Source: Enrichr library DisGeNET
Set type: genes associated with a disease
Resource: https://www.disgenet.org

Genes (18):
AIMP1, ALG9, CSTB, GFM1, HERC2, L2HGDH, PANK2, PLA2G6, PMPCA, PRNP, PSAP, RAB3GAP2, RNF113A, SMG9, ST3GAL5, TXN2, UNC80, WDR81
